Organism: Caenorhabditis elegans
Source: Gene Ontology annotations
Aspect: biological process
Evidence codes: IBA biological aspect of ancestor; IEA electronic annotation; IGI genetic interaction; IMP mutant phenotype

Genes annotated directly (9):
- lite-1 (High-energy light unresponsive protein 1): involved in, IMP (occurs in ASJ) PMID:20436480
- odr-1 (guanylate cyclase): involved in, IMP (occurs in ASJ) PMID:20436480
- pde-3 (Phosphodiesterase;putative 3',5'-cyclic phosphodiesterase pde-3): involved in, IGI with pde-1, pde-2, pde-5 (occurs in ASJ; occurs in ASK) PMID:20436480
- pde-5 (putative 3',5'-cyclic phosphodiesterase pde-5): involved in, IGI with pde-1, pde-2 (occurs in ASJ) PMID:20436480; IGI with pde-1, pde-2, pde-3 (occurs in ASJ; occurs in ASK) PMID:20436480; IEA
- gpa-3 (Guanine nucleotide-binding protein alpha-3 subunit): involved in, IGI with UniProtKB:P90975 (occurs in ASJ) PMID:20436480
- pde-2 (putative 3',5'-cyclic phosphodiesterase pde-2): involved in, IGI with pde-1, pde-5 (occurs in ASJ; occurs in ASK) PMID:20436480; IGI with pde-1, pde-5, pde-3 (occurs in ASJ; occurs in ASK) PMID:20436480; IEA
- daf-11 (Receptor-type guanylate cyclase daf-11;guanylate cyclase): involved in, IMP (occurs in ASJ; occurs in ASK) PMID:20436480
- tax-4 (Cyclic nucleotide-gated channel): involved in, IMP PMID:20436480
- pde-1 (Phosphodiesterase;putative 3',5'-cyclic phosphodiesterase pde-1): involved in, IGI with pde-2, pde-5 (occurs in ASJ; occurs in ASK) PMID:20436480; IGI with pde-2, pde-5, pde-3 (occurs in ASJ; occurs in ASK) PMID:20436480

Genes annotated directly: involved in, IBA (5):
- ZK813.5 (G-protein coupled receptors family 1 profile domain-containing protein)
- F57C9.6 (G-protein coupled receptors family 1 profile domain-containing protein)
- npr-3 (Neuropeptide receptor 3)
- nmur-3 (G-protein coupled receptors family 1 profile domain-containing protein)
- sro-1 (G-protein coupled receptors family 1 profile domain-containing protein)

GO term: phototransduction
The sequence of reactions within a cell required to convert absorbed photons into a molecular signal.
Identifier: GO:0007602
Parent terms: is a signal transduction; is a detection of light stimulus
